# great vessel of heart

Organism: Mus musculus
Source: Alliance of Genome Resources curated wild-type expression
Aspect: anatomical structure
Further genes annotated only to more specific terms: 1172

Genes expressed here (22):
- Actc1 (actin, alpha, cardiac muscle 1): (TS22, knock-in reporter) PMID:25605943
- Ankrd1 (ankyrin repeat domain 1): (TS21, RNA in situ) PMID:18273862
- Bgn (biglycan): (TS22, immunohistochemistry) PMID:24272803
- Col6a1 (collagen, type VI, alpha 1): (TS27, RNA in situ) PMID:9520112; (TS24, RNA in situ) PMID:9520112; 2 more
- Col6a2 (collagen, type VI, alpha 2): (TS21, RNA in situ) PMID:9520112; (TS27, RNA in situ) PMID:9520112; 1 more
- Col6a3 (collagen, type VI, alpha 3): (TS27, RNA in situ) PMID:9520112; (TS21, RNA in situ) PMID:9520112; 1 more
- Cspg4 (chondroitin sulfate proteoglycan 4): (TS21, immunohistochemistry) PMID:19429912
- Dcn (decorin): (TS22, immunohistochemistry) PMID:24272803
- Ephb3 (Eph receptor B3): (TS24, RNA in situ) PMID:7478528
- Fmod (fibromodulin): (TS22, immunohistochemistry) PMID:24272803
- Kdr (kinase insert domain protein receptor): (TS21, immunohistochemistry) PMID:22753134
- Lum (lumican): (TS22, immunohistochemistry) PMID:24272803
- Lyve1 (lymphatic vessel endothelial hyaluronan receptor 1): (TS23, immunohistochemistry) PMID:19938109
- Myh6 (myosin, heavy polypeptide 6, cardiac muscle, alpha): (TS22, RNA in situ) PMID:10679931; (TS17, RNA in situ) PMID:10679931
- Myl4 (myosin, light polypeptide 4): (TS22, RNA in situ) PMID:10679931; (TS17, RNA in situ) PMID:10679931
- Myl7 (myosin, light polypeptide 7, regulatory): (TS22, RNA in situ) PMID:10679931; (TS21, immunohistochemistry) PMID:17441204; 1 more
- Nkx2-5 (NK2 homeobox 5): (TS21, immunohistochemistry) PMID:17441204
- Pdpn (podoplanin): (TS21, immunohistochemistry) PMID:17441204
- Pecam1 (platelet/endothelial cell adhesion molecule 1): (TS21, immunohistochemistry) PMID:19429912
- Pitx2 (paired-like homeodomain transcription factor 2): (TS21, RNA in situ) PMID:18273862
- Prox1 (prospero homeobox 1): (TS21, immunohistochemistry) PMID:22753134
- Tek (TEK receptor tyrosine kinase): (TS28, RNA in situ) PMID:1630810

Identifier: EMAPA:36460
Parent terms: is a blood vessel
Child terms with annotated genes: pulmonary artery (80); vena cava (50); aorta (1147); pulmonary vein (18)
